Organism: Homo sapiens
Source: Harmonizome dataset Pathway Commons Protein-Protein Interactions
Set type: interacting protein
Association: protein-protein associations from low-throughput or high-throughput protein-protein interaction data
Measurement: association by data aggregation

Genes (3):
- ARG1 (arginase 1)
- HNF4A (hepatocyte nuclear factor 4 alpha)
- UBC (ubiquitin C)

Gene set: ARG2
arginase 2. Arginase catalyzes the hydrolysis of arginine to ornithine and urea. At least two isoforms of mammalian arginase exists (types I and II) which differ in their tissue distribution, subcellular localization, immunologic crossreactivity and physiologic function. The type II isoform encoded by this gene, is located in the mitochondria and expressed in extra-hepatic tissues, especially kidney. The physiologic role of this isoform is poorly understood; it is thought to play a role in nitric oxide and polyamine metabolism. Transcript variants of the type II gene resulting from the use of alternative polyadenylation sites have been described. [provided by RefSeq, Jul 2008] (NCBI Entrez Gene Database, 384)
Link: http://www.ncbi.nlm.nih.gov/gene/384
